# LINC01177

Organism: Homo sapiens
Source: Enrichr library lncHUB lncRNA Co-Expression
Set type: genes whose expression correlates most with the named gene across public RNA-seq samples
Resource: https://amp.pharm.mssm.edu/lnchub/

Genes (100):
TTC8, MAPRE3, SLC10A4, UPF1, NDUFC2, CLSTN3, STMN2, DLX5, SYNGR3, MAGEE2, DISP2, KCNK15, PAK3, GCH1, OST4, NGB, TMX4, SYT4, DIABLO, SOX17, EPHA8, OPRM1, OBP2A, NDUFC2-KCTD14, UCP2,
TMOD1, PHOX2B, ISLR2, CELF4, SCG5, FHOD3, FAM171A2, TPBGL, CITED4, PRCD, BEX5, NSMCE3, KCTD14, PCDH11Y, KLHDC9, EMX2, CA10, G6PC3, MAP6, ZC3H14, GVQW3, SHF, RSPO4, OR2L13, MSX1,
HNRNPUL2-BSCL2, ZFHX2, CHGB, NPBWR2, INSRR, NKAPL, CHRNA3, TMEM59L, LYPD1, RET, MRAP2, MARCHF11, TSTD2, SYT2, GPR39, UCHL1, SRP14, SPATA46, PENK, DOK5, NR2F6, HCN1, ZNF709, TANC2, NTRK1,
GPR22, CYB561, MGAT4C, PRPH, GPRASP1, PLCH2, TMEM63C, GDF10, JAKMIP1, CYGB, TCEAL7, ST8SIA3, SEZ6L2, L1CAM, TSC2, EML5, BSCL2, TPGS2, WBP1, DRD2, ZMYND12, SLC6A2, FGF18, COL22A1, RIMBP2
